intraspecies interaction between organisms
Homo sapiens, Harmonizome dataset GO Biological Process Annotations 2015

Any process in which an organism has an effect on an organism of the same species. (Gene Ontology, GO_0051703)

Link: http://amigo.geneontology.org/amigo/term/GO:0051703
Set type: biological process

Genes (42):
- ANXA7 (annexin A7)
- AVP (arginine vasopressin)
- AVPR1A (arginine vasopressin receptor 1A)
- CHRNB2 (cholinergic receptor nicotinic beta 2 subunit)
- CLN8 (CLN8 transmembrane ER and ERGIC protein)
- CNTNAP2 (contactin associated protein 2)
- DLG4 (discs large MAGUK scaffold protein 4)
- DNAJC9 (DnaJ heat shock protein family (Hsp40) member C9)
- DRD3 (dopamine receptor D3)
- DRD4 (dopamine receptor D4)
- DVL1 (dishevelled segment polarity protein 1)
- EIF4EBP2 (eukaryotic translation initiation factor 4E binding protein 2)
- GNB1L (G protein subunit beta 1 like)
- GRID1 (glutamate ionotropic receptor delta type subunit 1)
- GRIN1 (glutamate ionotropic receptor NMDA type subunit 1)
- HRAS (HRas proto-oncogene, GTPase)
- HTT (huntingtin)
- KRAS (KRas proto-oncogene, GTPase)
- MAPK8IP2 (mitogen-activated protein kinase 8 interacting protein 2)
- MECP2 (methyl-CpG binding protein 2)
- MKKS (MKKS centrosomal shuttling protein)
- MSS51 (MSS51 mitochondrial translational activator)
- NLGN3 (neuroligin 3)
- NLGN4X (neuroligin 4 X-linked)
- NLGN4Y (neuroligin 4 Y-linked)
- NR2E1 (nuclear receptor subfamily 2 group E member 1)
- NRXN1 (neurexin 1)
- NRXN2 (neurexin 2)
- NRXN3 (neurexin 3)
- OXT (oxytocin/neurophysin I prepropeptide)
- OXTR (oxytocin receptor)
- PPP3CB (protein phosphatase 3 catalytic subunit beta)
- PTEN (phosphatase and tensin homolog)
- SHANK1 (SH3 and multiple ankyrin repeat domains 1)
- SHANK2 (SH3 and multiple ankyrin repeat domains 2)
- SHANK3 (SH3 and multiple ankyrin repeat domains 3)
- SLC6A4 (solute carrier family 6 member 4)
- TAAR5 (trace amine associated receptor 5)
- TBX1 (T-box transcription factor 1)
- TH (tyrosine hydroxylase)
- UCN (urocortin)
- VPS13A (vacuolar protein sorting 13 homolog A)
